# late endosomal microautophagy

Organism: Gallus gallus
Source: Gene Ontology annotations
Aspect: biological process
Evidence codes: IEA electronic annotation

The autophagy process by which cytosolic proteins targeted for degradation are tagged with a chaperone and are directly transferred into and degraded in a late endosomal compartment.

Genes annotated directly (3):
- HSPA8 (heat shock protein family A (Hsp70) member 8): involved in, IEA
- VPS4A (vacuolar protein sorting 4 homolog A): involved in, IEA
- VPS4B (vacuolar protein sorting 4 homolog B): involved in, IEA

Identifier: GO:0061738
Parent terms: is a microautophagy
